microRNA set: UAGAUUC
Species: Homo sapiens
Database: miEAA, miRBase Seed family mature

microRNAs (1):
- hsa-miR-376a-5p
